Organism: Homo sapiens
Source: ChEA3 tissue library, urinary
Content: genes co-expressed with the factor in samples of this tissue

Co-expressed genes (300):
NCLN TRMT61A ZNF408 DOHH RPUSD1 CTU2 DDX54 TMEM250 KLF16 TBL3 FBXL6 IRAK1 SLC52A2 VARS1 IFRD2 WDR46 KCTD5 NELFB ARMC6 BOP1 PRR7 NOC4L PPAN SH3GL1 MRM1
PSMD3 SGTA NACC1 RRP9 NSUN5 RANGAP1 SLC39A3 FPGS GMEB2 CDC34 CHMP1A DDX39A ATAD3A DPH2 DDX49 ADISSP SAC3D1 UBL4A SHKBP1 RRS1 B4GALT2 INTS5 POLRMT HRAS ADAT3
DAPK3 FBXW9 METTL13 THOP1 CANT1 NOC2L DVL1 DDA1 B3GALT6 CCDC137 HSPBP1 PPP4C TMUB1 MAP2K2 PPP6R1 DUS3L RAB35 ADRM1 MRPL4 RPS6KA4 AP3D1 HGH1 LRRC59 SAPCD2 LMNB2
ATP13A2 SLC25A22 BYSL WDR18 SART1 TIMM29 SNAPC2 LRWD1 DHX37 DAXX MPG SSNA1 TRAF2 MPV17L2 RGS19 NDOR1 IMPDH1 RTN4R ZNF787 CCDC85B FARSA AKT1S1 TMEM201 USP5 HPS6
SIRT6 BAK1 GFUS MEPCE PUF60 ALG3 PUSL1 MAP1S POLR2E TTLL12 SLC10A3 DPP9 ATG9A CDC37 YDJC PES1 MIIP OGFR PAQR4 RUVBL2 LONP1 TEDC1 ACD DDX28 TIGD5
POP7 STK11 EMC8 TOR2A YIF1B KEAP1 DNAAF5 PPP1R14B RBM42 PYCR3 CTU1 DOLPP1 CDCA4 RNF126 MAP7D1 COLGALT1 ZDHHC12 ALYREF GPKOW ELK1 SMPD4 MAD1L1 SCRIB BORCS8-MEF2B SLC66A1
MRPS12 HSF1 AIMP2 MRGBP WRNIP1 YKT6 FAM174C REXO4 UFSP1 TMEM11 GIPC1 EDC4 TELO2 PRSS36 POLD1 TOMM40 EIF3B SLC27A4 FLII PLK1 CCDC22 SLC38A12 UBE2S REXO1 ADPRS
PTGES2 E2F1 MYDGF CTDP1 RAVER1 TRIM28 B3GAT3 SPINDOC NTMT1 EIF5A TSEN34 TRAF7 MBD3 STK32C KIAA2013 BRMS1 PEX10 ENTR1 RELL2 TK1 PREB CD320 LMAN2 PFN1 AC004967.7
TOR4A CLPP AP2A1 SUPT5H CTB-50L17.10 RALY INTS1 TRABD DUSP14 ZC3H3 BABAM1 MRPL38 PKMYT1 AFG2B SENP3 GPRIN1 SIGMAR1 POLD2 CSNK1G2 MED26 GTF3C5 SNX8 SLC4A2 SACK1D PSMC3
CCDC86 GIT1 H2AX IKBKG DHX34 ROM1 STRN4 ZNF296 MAP6D1 EIF4G1 IPO4 POMGNT2 RIC8A FZR1 RECQL4 HGS MOGS TMEM187 IMP4 CDC20 BAX OTX1 TEDC2 TBL2 ESS2
BCL2L12 TSR3 SBF1 SCAMP3 NFKBIL1 LRRC47 ECE2 MCRS1 FTSJ1 TUBB4B EXOSC5 DOLK CPLANE2 ATP5MF-PTCD1 DRAP1 YIPF2 NR2C2AP ZNF777 TOMM34 ARHGDIA DPP3 PRKCSH C9orf40 TCF19 AP2S1
JPT1 CD2BP2 UBE2J2 TWF2 TARBP2 CDCA5 NADK PACSIN3 CENPA PRMT1 TSSC4 ADCK2 PSMD2 GATAD2A CPTP AXIN1 DHX38 ST6GALNAC4 KATNB1 DYNC2I2 RP11-977G19.10 FANCG EGLN2 RPUSD2 TEAD4

Transcription factor: ZNF668 (zinc finger protein 668)
